GO term: DNA-binding transcription activator activity
Species: Candida albicans SC5314
Database: Gene Ontology annotations
Description: A DNA-binding transcription factor activity that activates or increases transcription of specific gene sets.
Identifier: GO:0001216
Parent terms: is a DNA-binding transcription factor activity
Child terms with annotated genes: DNA-binding transcription activator activity, RNA polymerase II-specific (24)
Aspect: molecular function
Evidence codes: IBA biological aspect of ancestor; IDA direct assay; IEA electronic annotation; IMP mutant phenotype

Genes annotated directly (36):
- ADR1 (DNA-binding transcription factor): enables, IDA PMID:37791798
- AHR1 (Zn(II)2Cys6 transcription factor AHR1): enables, IMP PMID:36847358
- BCR1 (transcription factor BCR1): enables, IMP PMID:36847358
- BRG1 (GATA-type transcription factor BRG1): enables, IMP PMID:36847358; IMP PMID:37811798
- CAALFM_C205640WA (uncharacterized protein): enables, IMP PMID:36847358
- CPH2 (Cph2p): enables, IMP PMID:36847358; IBA
- CWT1 (Cwt1p): enables, IDA PMID:37500616
- EFG1 (KilA-N domain-containing central transcriptional regulator EFG1): enables, IMP PMID:36847358
- FGR15 (Fgr15p): enables, IMP PMID:36847358
- FLO8 (Flo8p): enables, IDA PMID:37098889; IMP PMID:36896644
- GRF10 (Grf10p): enables, IMP PMID:36847358
- HAL9 (Hal9p): enables, IEA
- HMS1 (Hms1p): enables, IBA
- MAC1 (Mac1p): enables, IDA PMID:37500616
- MET4 (Met4p): enables, IMP PMID:33724418
- MRR1 (Mrr1p): enables, IEA
- NDT80 (transcription factor): enables, IMP PMID:36847358
- OFI1 (Ofi1p): enables, IDA PMID:38167837
- PUT3 (Put3p): enables, IMP PMID:37917600
- RFG1 (HMG domain-containing transcriptional repressor): enables, IDA PMID:37933972
- RFX1 (Rfx1p): enables, IMP PMID:38183361
- RIM101 (alkaline-responsive transcriptional regulator): enables, IMP PMID:36847358
- ROB1 (Zn(II)2Cys6 transcription factor ROB1): enables, IMP PMID:36847358
- RTG1 (Rtg1p): enables, IDA PMID:37500616
- RTG3 (Rtg3p): enables, IDA PMID:37500616
- SEF1 (Sef1p): enables, IMP PMID:36847358
- SFL2 (Sfl2p): enables, IMP PMID:36847358
- TAC1 (Tac1p): enables, IDA PMID:37502396
- TEC1 (transcription factor TEC1): enables, IMP PMID:36847358
- TYE7 (regulatory transcription factor TYE7): enables, IBA
- UME6 (Zn(II)2Cys6 transcription factor UME6): enables, IMP PMID:36847358
- ZCF11 (Zcf11p): enables, IDA PMID:37500616
- ZCF2 (Zcf2p): enables, IDA PMID:37500616; IBA
- ZCF25 (Zcf25p): enables, IMP PMID:41060011
- ZCF3 (Zcf3p): enables, IMP PMID:36847358
- ZCF31 (Zcf31p): enables, IMP PMID:36847358

Further genes annotated to more specific terms (20):
- CGA1
- ZCF14 (Zcf14p)
- RPN4 (stress-regulated transcription factor)
- SWI4 (SBF complex DNA-binding subunit)
- CAALFM_C205770WA (uncharacterized protein)
- CAP1 (DNA-binding transcription factor)
- CAALFM_C205860CA (uncharacterized protein)
- ZCF19 (Zcf19p)
- SKN7 (kinase-regulated stress-responsive transcription factor)
- MBP1 (transcription factor)
- HAP43 (Hap43p)
- NGS1 (Ngs1p)
- CAALFM_CR02510WA (uncharacterized protein)
- MRR2 (Mrr2p)
- HAP3 (Hap3p)
- CRZ1 (DNA-binding transcription factor)
- ZCF8 (Zcf8p)
- SWI6 (transcriptional regulator)
- FCR3 (Fcr3p)
- MET28 (Met28p)
